# nuclear cap binding complex

Organism: Schizosaccharomyces pombe
Source: Gene Ontology annotations
Aspect: cellular component
Evidence codes: IBA biological aspect of ancestor; IEA electronic annotation; ISO sequence orthology

A conserved heterodimeric protein complex that binds to the 5' terminal cap structure m7G(5')ppp(5')N of nascent eukaryotic RNA polymerase II transcripts such as pre-mRNA and U snRNA. The consists of proteins known as CBP20 and CBP80, binds to cap structures in the nucleus, and is involved in pre-mRNA splicing, 3'-end formation, and RNA nuclear export.

Genes annotated directly (3):
- cbc2 (nuclear cap-binding complex large subunit): part of, IEA; IBA
- cbc3 (RNA cap binding protein cbc3): part of, ISO
- cbc1 (nuclear cap-binding complex large subunit): part of, IEA; IBA

Identifier: GO:0005846
Synonyms: nuclear CBC
Parent terms: is a RNA cap binding complex
